GO term: cardiolipin biosynthetic process
Species: Sus scrofa
Database: Gene Ontology annotations
Description: The chemical reactions and pathways resulting in the formation of cardiolipin, 1,3-bis(3-phosphatidyl)glycerol.
Identifier: GO:0032049
Parent terms: is a phosphatidylglycerol biosynthetic process; is a cardiolipin metabolic process
Aspect: biological process
Evidence codes: IBA biological aspect of ancestor; IEA electronic annotation

Genes annotated directly (4):
- PGS1 (phosphatidylglycerophosphate synthase 1): involved in, IEA; IBA
- PTPMT1 (protein tyrosine phosphatase mitochondrial 1): involved in, IEA
- CRLS1 (cardiolipin synthase 1): involved in, IBA; IEA
- TAMM41 (TAM41 mitochondrial translocator assembly and maintenance homolog): involved in, IEA; IBA
